viral budding
Rattus norvegicus, Gene Ontology annotations

A viral process by which enveloped viruses acquire a host-derived membrane enriched in viral proteins to form their external envelope. The process starts when nucleocapsids, assembled or in the process of being built, induce formation of a membrane curvature in the host plasma or organelle membrane and wrap up in the forming bud. The process ends when the bud is eventually pinched off by membrane scission to release the enveloped particle into the lumenal or extracellular space.

Identifier: GO:0046755
Parent terms: is a viral process; part of virion assembly
Child terms with annotated genes: viral budding via host ESCRT complex (16); viral budding from plasma membrane (13)
Aspect: biological process
Evidence codes: IBA biological aspect of ancestor; IEA electronic annotation; ISO sequence orthology; ISS sequence or structural similarity

Genes annotated directly (5):
- Tsg101 (tumor susceptibility 101): involved in, ISS; ISO
- Mvb12a (multivesicular body subunit 12A): involved in, IBA
- Pdcd6ip (programmed cell death 6 interacting protein): involved in, ISO
- Lrsam1 (leucine rich repeat and sterile alpha motif containing 1): involved in, IEA; ISO
- Chmp5 (charged multivesicular body protein 5): involved in, IEA

Further genes annotated to more specific terms (14):
- Chmp1a (charged multivesicular body protein 1A)
- Chmp1b (charged multivesicular body protein 1B)
- Chmp2a (charged multivesicular body protein 2A)
- Chmp2b (charged multivesicular body protein 2B)
- Chmp3 (charged multivesicular body protein 3)
- Chmp4b (charged multivesicular body protein 4B)
- Chmp4c (charged multivesicular body protein 4C)
- Chmp6 (charged multivesicular body protein 6)
- Chmp7 (charged multivesicular body protein 7)
- Ube2m (ubiquitin-conjugating enzyme E2M)
- Vps37b (VPS37B subunit of ESCRT-I)
- Vps37c (VPS37C subunit of ESCRT-I)
- Vps4a (vacuolar protein sorting 4 homolog A)
- Vps4b (vacuolar protein sorting 4 homolog B)
